Signaling: AMPK
Caenorhabditis elegans, WormCat

Genes (9):
- aakg-5 (CBS domain-containing protein)
- aakb-2 (Association with the SNF1 complex (ASC) domain-containing protein)
- aak-1 (5'-AMP-activated protein kinase catalytic subunit alpha-1)
- aakb-1 (5'-AMP-activated protein kinase subunit beta-1)
- aakg-3 (CBS domain-containing protein)
- aakg-2 (CBS domain-containing protein)
- aakg-1 (CBS domain-containing protein)
- aakg-4 (CBS domain-containing protein)
- aak-2 (5'-AMP-activated protein kinase catalytic subunit alpha-2)
